Organism: Homo sapiens
Source: KEA3, PhosphoSitePlus 2021 library
Content: substrates from PhosphoSitePlus

Substrates (7):
KRT18, GSK3B, HNRNPA1, TARBP2, EEF2K, HSPB1, RICTOR

Kinase: RPS6KB2 (ribosomal protein S6 kinase B2)
